cardia
Homo sapiens, Harmonizome dataset TISSUES Text-mining Tissue Protein Expression Evidence Scores

The opening of the esophagus into the stomach; also: the part of the stomach adjoining this opening. (BRENDA Tissue and Enzyme Source Ontology, BTO_0000198)

Set type: tissue
Association: protein-tissue associations from automated text-mining of biomedical literature
Measurement: association by text-mining

Genes (192):
ATP4A, ATP12A, PLCE1, SPNS2, PSCA, TP53, KRT7, MUC5B, AAAS, CKAP5, KRT20, MUC6, CRP, GAST, GATA5, IL1RN, MUC2, PRKAA1, INS, FLRT1, HSPB7, UBQLN3, ZBTB20, TUBE1, MIR25,
ERBB2, TNNI3, ZNF135, ITLN2, NLRP9, IL1B, CDX2, SUPT6H, SCN10A, TRIM24, GHRL, MIR363, PES1, CHGA, EVL, MUC1, CST3, ANXA10, NLRC5, SLC35E2B, MYT1L, GGT1, CTSW, BRWD1, POMC,
GATA4, MYT1, C1QTNF12, MNX1, MUSTN1, CDH1, ALB, NCK2, APOB, MTHFR, COL4A6, IFITM2, SHBG, APOA1, SLC23A2, CHD3, IL10, CARD8, IL17F, NFKB1, NLRX1, DGAT2L6, CPA2, AURKAIP1, S1PR2,
KLK15, NPPA, DENND2B, LPAR1, PYCR1, PDLIM1, SCNN1D, F7, SST, SH3GL1, PIK3C2A, ZNF217, CDKN2A, SUB1, MBTPS1, MIR93, OGA, INSIG2, SEMA5A, PGC, SOX17, ERCC2, CXCL8, HFE, RPGRIP1L,
SLC50A1, MECOM, CTSZ, ENO2, TFF2, TET1, MKNK1, TLR4, ERAS, KLF10, CNTN3, NPY2R, TFF1, IGLV3-9, GKN2, EPHX2, CDH17, MTTP, UBAP1, ATAD3A, XRCC1, GSTM1, SLC23A1, ELP1, MESP1,
THEM4, CLMP, MET, OGT, EMP2, IGFBP3, CYP2R1, FABP2, PPT1, PIK3R1, ST13, DNMT3A, CCK, TFF3, SCGB2A2, NOTCH1, FNDC3A, GNB3, MUC4, NLRC4, TCF21, PER2, TBX18, TNNT2, OR2AG1,
HAND1, FUT2, ATP1A1, SMUG1, B4GALT5, BCL2L11, DEFA5, KRT81, ABO, KRAS, PHF20, SI, DOCK1, TNF, DYNC1I2, A2M, TIRAP, AFP, FANCL, MTRR, GRB7, GSTT4, MIB1, GSTT1, NRAS,
COL4A5, MLH1, SOAT1, OR10T2, ZFPM2, ROBO2, PSG9, CNOT8, CDC6, YAP1, PLG, SULT2B1, NLRP12, DSG2, DNAJC5, NDRG2, MUC7
